methylated-DNA-[protein]-cysteine S-methyltransferase activity (GO:0003908)
Homo sapiens, miEAA, GO Annotations indirect mature

microRNAs (10):
hsa-miR-124-3p hsa-miR-127-3p hsa-miR-181d-5p hsa-miR-221-3p hsa-miR-222-3p hsa-miR-370-3p hsa-miR-409-3p hsa-miR-648 hsa-miR-661 hsa-miR-767-3p
